Organism: Homo sapiens
Source: Enrichr library Rummagene transcription factors
Set type: gene sets mined from supplementary tables of open-access papers
Resource: https://rummagene.com/

Genes (23):
ACTR3B ADCYAP1 ASPDH CCDC170 CHL1 CNTN4 COBL DIP2C DPP10 DPYSL3 HSPH1 MBP NRSN2 PDE4DIP POLL SFTPD SIRPA SORCS1 TBC1D22A TMEM221 TRIB3 TSPAN4 VGLL3

Gene list: PMC3502543-pbio.1001427.s015.xlsx-ST12-Unnamed 6 KLF6
Study: PMC3502543
